Histone deacetylase 4 (HDAC4)
Therapeutic Target Database, clinical trial target

Gene: HDAC4
Synonyms: KIAA0288; HD4
Class: Carbon-nitrogen hydrolase
EC number: EC 3.5.1.98
Function: Gives a tag for epigenetic repression and plays an important role in transcriptional regulation, cell cycle progression and developmental events. Histone deacetylases act via the formation of large multiprotein complexes. Involved in muscle maturation via its interaction with the myocyte enhancer factors such as MEF2A, MEF2C and MEF2D. Involved in the MTA1-mediated epigenetic regulation of ESR1 expression in breast cancer. Deacetylates HSPA1A and HSPA1B at 'Lys-77' leading to their preferential binding to co-chaperone STUB1. Responsible for the deacetylation of lysine residues on the N-terminal part of the core histones (H2A, H2B, H3 and H4).

Drugs by highest clinical status
Patented: PMID29671355-Compound-52 (inhibitor); PMID29671355-Compound-72a (inhibitor); PMID29671355-Compound-47c (inhibitor); PMID29671355-Compound-70 (inhibitor); PMID29671355-Compound-71b (inhibitor); PMID29671355-Compound-72b (inhibitor); PMID29671355-Compound-47a (inhibitor); PMID29671355-Compound-50 (inhibitor); PMID29671355-Compound-47b (inhibitor); PMID29671355-Compound-71a (inhibitor); PMID29671355-Compound-47d (inhibitor); PMID29671355-Compound-12 (inhibitor); PMID29671355-Compound-68b (inhibitor); PMID29671355-Compound-45a (inhibitor); PMID29671355-Compound-61 (inhibitor); PMID29671355-Compound-23 (inhibitor); PMID29671355-Compound-56 (inhibitor); PMID29671355-Compound-67 (inhibitor); PMID29671355-Compound-31 (inhibitor); PMID29671355-Compound-21 (inhibitor); PMID29671355-Compound-62 (inhibitor); PMID29671355-Compound-43 (inhibitor); PMID29671355-Compound-25 (inhibitor)
Investigative: N-hydroxy-9,10-dihydroanthracene-9-carboxamide (inhibitor); N-hydroxy-2,2-diphenylacetamide (inhibitor); N-hydroxy-9H-xanthene-9-carboxamide (inhibitor); 2,2-bis(3-fluorophenyl)-N-hydroxyacetamide (inhibitor); AZUMAMIDE E (inhibitor); 2,2-bis(4-fluorophenyl)-N-hydroxyacetamide (inhibitor); N-hydroxy-2,2-diphenylpropanamide (inhibitor); AZUMAMIDE B (inhibitor); 2,2-bis(4-chlorophenyl)-N-hydroxyacetamide (inhibitor); AZUMAMIDE C (inhibitor); LARGAZOLE (inhibitor); Cyclo(-L-Am7(S2Py)-L-A1in-L-Ala-D-Pro-) (inhibitor); 7-mercapto-N-(4-phenylthiazol-2-yl)heptanamide (inhibitor); Cyclo(-L-Am7(S2Py)-D-A1in-L-Ala-D-Pro-) (inhibitor); Cyclo(-L-Am7(S2Py)-A2in-L-Ala-D-Pro-) (inhibitor); Cyclo(-L-Am7(S2Py)-Aib-L-Ph5-D-Pro-) (inhibitor); Cyclo(-L-Am7(S2Py)-D-2MePhe-L-Ala-D-Pro-) (inhibitor); santacruzamate A (inhibitor); Cyclo(-L-Am7(S2Py)-Aib-L-Ser(Bzl)-D-Pro-) (inhibitor); Cyclo(-L-Am7(S2Py)-Aib-L-Phg-D-Pro-) (inhibitor); Cyclo(-L-Am7(S2Py)-Aib-L-Ala-D-Tic-) (inhibitor); Cyclo(-L-Am7(S2Py)-Aib-L-Ala-D-Pro-) (inhibitor); Cyclo(-L-Am7(S2Py)-Aib-L-Ser-D-Pro-) (inhibitor); Cyclo(-L-Am7(S2Py)-Aib-L-Ph4-D-Pro-) (inhibitor); Cyclo(-L-Am7(S2Py)-L-2MePhe-L-Ala-D-Pro-) (inhibitor); Cyclo(-L-Am7(S2Py)-Aib-L-Phe-D-Pro-) (inhibitor); TMP269 (inhibitor); 8-Oxo-8-phenyl-octanoic acid hydroxyamide (inhibitor); ST-3050 (inhibitor); Octanedioic acid bis-hydroxyamide (inhibitor); 9,9,9-Trifluoro-8-oxo-nonanoic acid phenylamide (inhibitor); 7-Mercapto-heptanoic acid phenylamide (inhibitor); 6-benzenesulfinylhexanoic acid hydroxamide (inhibitor); N-(2-Mercapto-ethyl)-N'-phenyl-succinamide (inhibitor); 7-Mercapto-heptanoic acid biphenyl-4-ylamide (inhibitor); N-Hydroxy-4-phenylacetylamino-benzamide (inhibitor); 6-(2-Bromo-acetylamino)-hexanoic acid phenylamide (inhibitor); N-Hydroxy-4-(phenylacetylamino-methyl)-benzamide (inhibitor); 7-(Biphenyl-4-yloxy)-1-oxazol-2-yl-heptan-1-one (inhibitor); Octanedioic acid hydroxyamide pyridin-4-ylamide (inhibitor); N-(6-Mercapto-hexyl)-benzamide (inhibitor); 4-Hydroxy-N-(5-hydroxycarbamoyl-pentyl)-benzamide (inhibitor); N-Hydroxy-4-((R)-2-phenyl-butyrylamino)-benzamide (inhibitor); 6-benzenesulfonylhexanoic acid hydroxamide (inhibitor); 9-(Biphenyl-4-yloxy)-1,1,1-trifluoro-nonan-2-one (inhibitor); Thioacetic acid S-(6-phenylcarbamoyl-hexyl) ester (inhibitor); 4-Butyrylamino-N-hydroxy-benzamide (inhibitor); 7-(Naphthalen-2-yloxy)-1-oxazol-2-yl-heptan-1-one (inhibitor); 7-Mercapto-heptanoic acid biphenyl-3-ylamide (inhibitor); 5-(4-hydroxyphenyl)-3H-1,2-dithiole-3-thione (inhibitor); N-Hydroxy-4-(2-phenyl-butyrylamino)-benzamide (inhibitor); 4-Dimethylamino-N-(6-mercapto-hexyl)-benzamide (inhibitor); 7-Mercapto-heptanoic acid pyridin-3-ylamide (inhibitor); 6-Phenoxy-hexane-1-thiol (inhibitor); 4-Benzoylamino-N-hydroxy-benzamide (inhibitor); 4-Chloro-N-(5-hydroxycarbamoyl-pentyl)-benzamide (inhibitor); 8-(Biphenyl-4-yloxy)-1,1,1-trifluoro-octan-2-one (inhibitor); 7-(Biphenyl-3-yloxy)-1-oxazol-2-yl-heptan-1-one (inhibitor); 6-Mercapto-hexanoic acid phenylamide (inhibitor); Cyclostellettamine derivative (inhibitor)
Investigative: N-(5-Hydroxycarbamoyl-pentyl)-4-nitro-benzamide (inhibitor); 5-Mercapto-pentanoic acid phenylamide (inhibitor); Octanedioic acid hydroxyamide pyridin-2-ylamide (inhibitor); N-(2-Mercapto-ethyl)-N'-phenyl-oxalamide (inhibitor); 2-(methylsulfonylthio)ethyl 2-propylpentanoate (inhibitor); (E)-8-Biphenyl-4-yl-1-oxazol-2-yl-oct-7-en-1-one (inhibitor); N-Hydroxy-4-((S)-2-phenyl-butyrylamino)-benzamide (inhibitor); N-Hydroxy-4-(3-phenyl-propionylamino)-benzamide (inhibitor); N-Hydroxy-4-(5-phenyl-pentanoylamino)-benzamide (inhibitor); 8-Oxo-8-phenyl-octanoic acid (inhibitor); N-Hydroxy-4-(4-phenyl-butyrylamino)-benzamide (inhibitor); 6-phenylsulfanylhexanoic acid hydroxamide (inhibitor); ST-2987 (inhibitor); 7-Mercapto-heptanoic acid quinolin-3-ylamide (inhibitor); 5-(4-Chloro-phenyl)-pentanoic acid hydroxyamide (inhibitor); 8-Mercapto-octanoic acid phenylamide (inhibitor); N-(6-Hydroxycarbamoyl-hexyl)-benzamide (inhibitor); 7-(Biphenyl-4-yloxy)-1,1,1-trifluoro-heptan-2-one (inhibitor); 7-Mercapto-heptanoic acid benzothiazol-2-ylamide (inhibitor); N-Hydroxy-4-(pentanoylamino-methyl)-benzamide (inhibitor); PSAMMAPLIN A (inhibitor)
